microRNA set: hematopoietic stem cell proliferation
Species: Homo sapiens
Database: miEAA, miRPathDB GO Biological process mature

microRNAs (6):
hsa-miR-22-3p, hsa-miR-4467, hsa-miR-6740-5p, hsa-miR-101-3p, hsa-miR-1246, hsa-miR-148a-3p
